Transcription factor: ZNF592 (zinc finger protein 592)
Species: Homo sapiens
Database: ChEA3 tissue library, urinary
Content: genes co-expressed with the factor in samples of this tissue

Co-expressed genes (300):
MED12, CREBBP, KDM3B, PRRC2B, PI4KA, SRRM2, MAML1, KMT2D, BAZ2A, EP400, SRCAP, TRRAP, PHF8, EP300, SIN3A, YLPM1, FBRS, NSD1, ZCCHC14, POLR2A, TLE3, GPATCH8, HUWE1, BRD1, ARID1A,
CABIN1, IGF1R, LATS1, HCFC1, MSL1, SETD1B, PHF2, MADD, NCOA6, PRRC2A, PRPF8, BCORL1, SP1, LARP1, GBF1, SETD1A, ZC3H4, SUPT6H, CPSF7, KDM5C, BCOR, CNOT3, SEC16A, DIDO1, ZNF142,
PRR12, ANKHD1, SF1, ZNF318, ZNF384, CNOT1, ZNF512B, SPEN, GTPBP1, PHF12, SCAF8, SMG6, SKI, HTT, CRAMP1, GGA3, MVB12B, AMBRA1, MAU2, TAF4, ZNF740, CHD3, KANSL3, TET3, SYMPK,
ANKHD1-EIF4EBP3, ZNF687, ARHGEF11, SMG7, SETD5, MBD6, ATXN2L, MTMR4, POM121, TMEM94, WIZ, KMT2B, CIC, TAB2, TNRC18, RREB1, ZZEF1, ZMIZ1, POM121C, USP22, ZXDC, JMY, UNK, PPP4R3A, KAT6A,
NFRKB, ANGEL1, ADNP, SMARCC2, BRD2, CDK12, FAM53B, FAM193A, MLLT6, NISCH, RAI1, HNRNPUL1, CSK, BRD4, SOCS7, CHD8, ATP2A2, PRDM10, PTCH1, CHERP, TCF20, RFX7, AUTS2, CDK13, EIF4G3,
UBR4, UBN1, WNK2, MRTFA, SUFU, FOXC1, ZMYM3, MARK2, NCOA2, AFF4, BAG6, GSE1, PPP1R10, NUP214, CASKIN1, FBRSL1, SNRNP200, FAM168A, PKD1P1, NFYA, POLG, DUSP16, KDM2A, SF3A1, FOXO3,
BICRA, USP19, DOT1L, HNRNPUL2-BSCL2, RAVER1, EDC3, KAT2A, ZNF282, CNOT6, SLC35E2B, ARHGAP35, HIC2, WAC, ACIN1, RPRD2, NRF1, PLAGL2, TSC2, ADCY1, DYRK1B, BAHCC1, NEO1, BSN, MDC1, ANKRD17,
TNKS, FAM193B, AP1G1, FHIP1B, RNF44, CASC3, ARID1B, UBE2O, SBF1, RP11-958N24.1, MED1, PURB, BRD3, SDK2, BRPF1, CCDC97, CELSR2, BLTP2, ATXN7L3, RANBP10, ZNF746, KHSRP, ZNF777, TENT4A, ZBED4,
KMT2C, TRERF1, ATP9A, GCN1, SP2, EPB41, SP9, LMTK2, PPIP5K1, PUM1, SRCIN1, TAOK2, EXOC7, HECA, NYNRIN, PPRC1, KDM6A, PI4KB, SMCR8, MED25, XPO7, ILF3, STRN4, RBM14, ZFHX2,
KMT2A, DENND4B, KIF7, PCNX3, DVL3, FOXB1, MTA1, ZFP62, ETV3, MED26, ZNF646, SON, AFDN, GATAD2B, TNRC6B, PHF10, UPF1, UBP1, SCAF4, PRMT2IP, INTS3, TSC1, ZNF317, AGAP3, ZBTB12,
RABGAP1, UBAP2L, PDX1, RBM15B, SIN3B, MTCL2, RERE, EMSY, DHX8, SCAF1, TRAPPC9, KANSL1, ARHGAP39, TATDN2, RPTOR, TBC1D9B, YY1, MEGF8, UBR5, TICRR, GLI3, REPS1, FOXK1, POGZ, IQSEC1,
INPPL1, PUM2, FBXL14, UBTF, CDAN1, INTS1, ASB7, ADGRL1, KHNYN, RNF169, ZNF767P, KDM6B, PCIF1, CUX1, ATG2B, ZNF516, FOXJ2, TNRC6C, MED14, CSNK1D, MAPK7, RC3H2, ZBTB5, GRK2, BRD8
